# GO0021513 spinal cord dorsal ventral patterning

Organism: Mus musculus
Source: miEAA, miRWalk GO mature

microRNAs (4):
mmu-miR-17-5p, mmu-miR-340-5p, mmu-miR-425-5p, mmu-miR-9-5p
